# regulation of growth rate (GO:0040009)

Organism: Caenorhabditis elegans
Source: WormEnrichr library GO Biological Process GeneRIF Predicted zscore
Set type: genes predicted for the term from their co-expression with genes already linked to it

Genes (200):
acy-1, acy-3, aex-3, agr-1, alg-1, apl-1, ark-1, asd-2, atgp-1, B0198.3, B0353.1, bam-2, bar-1, bicd-1, blmp-1, bug-1, C09F5.1, C11E4.6, C14A4.12, camt-1, cdh-9, clc-6, clc-8, clip-1, cnb-1,
csnk-1, daf-19, deb-1, dep-1, dim-1, dlk-1, dmd-6, dmd-7, dsh-1, dyc-1, eat-16, eff-1, egl-13, egl-15, egl-19, egl-30, egl-44, elt-3, eps-8, exc-5, exc-7, F10G8.8, F11D5.1, F14B8.5, F14B8.6,
F16F9.1, F20D6.10, F26F12.3, F33G12.6, F42C5.9, F43B10.1, F49E2.5, F53A10.2, F54E4.3, F57A8.1, fkh-9, fln-2, fos-1, frm-2, frm-3, frm-7, gei-13, gei-15, gfrl-1, gid-2, gldi-7, gpa-17, gsa-1, hda-4, hif-1,
hlb-1, hlh-30, hum-4, ifbp-1, iff-2, ifo-1, ifp-1, inx-1, inx-13, inx-5, jmjd-3.1, jph-1, K05F1.6, K09F5.6, kin-2, kin-20, kin-29, kola-1, ldb-1, lin-1, lin-59, lst-2, ltd-1, M02E1.1, mab-31,
magu-2, magu-4, math-41, mca-2, mig-6, miz-1, mlk-1, mxt-1, nhr-1, nhr-100, nhr-14, nhr-3, nhr-31, nhx-5, nlg-1, nrfl-1, nsy-4, pac-1, pat-12, pes-4, pitp-1, plc-1, pqn-18, prmn-1, pry-1,
ptb-1, ptp-1, ptr-5, R03H10.2, ras-1, rcan-1, rfip-1, rga-5, ric-3, rpl-11.2, rrc-1, rsbp-1, saeg-1, scd-1, sem-4, set-30, shn-1, slo-1, sma-6, smp-1, snf-11, soc-2, soc-3, sorb-1, spv-1,
sup-37, svh-5, sym-2, T13C2.3, T13H5.1, T14B1.1, T19C3.4, T23F2.2, T28D6.4, tag-278, tag-343, tax-6, tmc-2, tmem-24, tnt-3, tpa-1, tsp-14, ttbk-7, twk-18, twk-31, uig-1, unc-1, unc-115, unc-14, unc-36,
unc-43, unc-49, unc-53, unc-73, unc-82, unc-83, unc-96, vab-3, vab-9, W03G11.4, W05B5.1, W05F2.4, W06F12.2, W06H8.6, wdr-62, Y102A11A.2, Y34B4A.4, Y44A6D.3, zag-1, ZC190.4, ZC449.5, zfh-2, zfp-1, ZK287.1, ztf-27
